# Myofibroblast, lymph node

Organism: Homo sapiens
Source: Human Reference Atlas ASCT+B tables
Organ: lymph node
References: Toccanier-Pelte MF, Skalli O, Kapanci Y, Gabbiani G. Characterization of stromal cells with myoid features in lymph nodes and spleen in normal and pathologic conditions. Am J Pathol. 1987 Oct;1291:109-18. PMID: 3310649; PMCID: PMC1899700.; Folse DS, Beathard GA, Granholm NA. Smooth muscle in lymph node capsule and trabeculae. Anat Rec. 1975 Dec;1834:517-21. https://doi.org/10.1002/ar.1091830404. PMID: 1200408.; https://doi.org/10.1002/ar.1091830404

Gene markers (3):
COL1A1, ACTA2, COL3A1

Protein markers (6):
Collagen III+, Elastin+, Smooth Muscle Actin+, Vimentin +/-, Desmin+/-, Collagen I+

Located in: Capsule; Trabeculae
